# LINC01116

Organism: Homo sapiens
Source: Enrichr library lncHUB lncRNA Co-Expression
Set type: genes whose expression correlates most with the named gene across public RNA-seq samples
Resource: https://amp.pharm.mssm.edu/lnchub/

Genes (100):
- MAP3K7CL (MAP3K7 C-terminal like)
- IFT70A (intraflagellar transport 70A)
- HCFC1R1 (host cell factor C1 regulator 1)
- HOXC4 (homeobox C4)
- SLC15A4 (solute carrier family 15 member 4)
- IKBIP (IKBKB interacting protein)
- FLT1 (fms related receptor tyrosine kinase 1)
- NOL3 (nucleolar protein 3)
- HOXD3 (homeobox D3)
- C5orf15 (chromosome 5 open reading frame 15)
- LAMB2 (laminin subunit beta 2)
- DAB2 (DAB adaptor protein 2)
- GALNT14 (polypeptide N-acetylgalactosaminyltransferase 14)
- HOXD9 (homeobox D9)
- FKBP7 (FKBP prolyl isomerase 7)
- SPAG4 (sperm associated antigen 4)
- ACAD11 (acyl-CoA dehydrogenase family member 11)
- HOXC6 (homeobox C6)
- TLR3 (toll like receptor 3)
- FBXO17 (F-box protein 17)
- CD70 (CD70 molecule)
- LRRC32 (leucine rich repeat containing 32)
- FBXO16 (F-box protein 16)
- KRABD3 (KRAB domain containing 3)
- PCDH12 (protocadherin 12)
- ASPA (aspartoacylase)
- SLC6A3 (solute carrier family 6 member 3)
- SPAAR (small regulatory polypeptide of amino acid response)
- CCDC127 (coiled-coil domain containing 127)
- CA12 (carbonic anhydrase 12)
- ESM1 (endothelial cell specific molecule 1)
- GUCY1B1 (guanylate cyclase 1 soluble subunit beta 1)
- GPX8 (glutathione peroxidase 8 (putative))
- RBM43 (RNA binding motif protein 43)
- SLC28A1 (solute carrier family 28 member 1)
- CPEB2 (cytoplasmic polyadenylation element binding protein 2)
- ALPK2 (alpha kinase 2)
- PLIN2 (perilipin 2)
- NPHP3-ACAD11 (NPHP3-ACAD11 readthrough (NMD candidate))
- ADGRL4 (adhesion G protein-coupled receptor L4)
- ENPEP (glutamyl aminopeptidase)
- ARL2BP (ARF like GTPase 2 binding protein)
- EXOC3L1 (exocyst complex component 3 like 1)
- GAS2L3 (growth arrest specific 2 like 3)
- SEMA5B (semaphorin 5B)
- HOXC9 (homeobox C9)
- CLEC18A (C-type lectin domain family 18 member A)
- CCDC89 (coiled-coil domain containing 89)
- CDK18 (cyclin dependent kinase 18)
- PDGFD (platelet derived growth factor D)
- BNIP3L (BCL2 interacting protein 3 like)
- LOX (lysyl oxidase)
- SMIM10 (small integral membrane protein 10)
- SEC14L6 (SEC14 like lipid binding 6)
- LEPROTL1 (leptin receptor overlapping transcript like 1)
- VKORC1 (vitamin K epoxide reductase complex subunit 1)
- COL23A1 (collagen type XXIII alpha 1 chain)
- CALHM2 (calcium homeostasis modulator family member 2)
- MTCP1 (mature T cell proliferation 1)
- ABLIM3 (actin binding LIM protein family member 3)
- NRP1 (neuropilin 1)
- ADSS1 (adenylosuccinate synthase 1)
- HILPDA (hypoxia inducible lipid droplet associated)
- TNFAIP6 (TNF alpha induced protein 6)
- SLC6A13 (solute carrier family 6 member 13)
- ANGPTL4 (angiopoietin like 4)
- TMEM140 (transmembrane protein 140)
- HOXD10 (homeobox D10)
- HPCAL1 (hippocalcin like 1)
- HOXD4 (homeobox D4)
- RAB11FIP5 (RAB11 family interacting protein 5)
- STK32B (serine/threonine kinase 32B)
- TAL2 (TAL bHLH transcription factor 2)
- FBXL5 (F-box and leucine rich repeat protein 5)
- EVA1B (eva-1 homolog B)
- NNMT (nicotinamide N-methyltransferase)
- EXOC3L2 (exocyst complex component 3 like 2)
- SYNPO (synaptopodin)
- HOXD8 (homeobox D8)
- POFUT4 (protein O-fucosyltransferase 4)
- CAVIN3 (caveolae associated protein 3)
- ENPP3 (ectonucleotide pyrophosphatase/phosphodiesterase 3)
- GAL3ST1 (galactose-3-O-sulfotransferase 1)
- CLEC18C (C-type lectin domain family 18 member C)
- TICAM2 (TIR domain containing adaptor molecule 2)
- YIPF5 (Yip1 domain family member 5)
- GNG11 (G protein subunit gamma 11)
- COPS8 (COP9 signalosome subunit 8)
- HOXC10 (homeobox C10)
- TM4SF18 (transmembrane 4 L six family member 18)
- SYDE1 (synapse defective Rho GTPase activating protein 1)
- PELO (pelota mRNA surveillance and ribosome rescue factor)
- CLEC18B (C-type lectin domain family 18 member B)
- ANGPT2 (angiopoietin 2)
- ZNF395 (zinc finger protein 395)
- COXFA4L2 (cytochrome c oxidase hypoxia associated subunit FA4L2)
- EGLN3 (egl-9 family hypoxia inducible factor 3)
- GPR4 (G protein-coupled receptor 4)
- INSIG2 (insulin induced gene 2)
- NOSTRIN (nitric oxide synthase trafficking)
